# INTRACELLULAR ORGANELLE

Organism: Homo sapiens
Source: Enrichr library COMPARTMENTS Experimental 2025
Set type: proteins located in a subcellular compartment
Resource: https://compartments.jensenlab.org/Search

Genes (1000):
AAMDC ABL1 ACAD9 ACADM ACBD3 ACD ACTL6B ACTL9 ACTN1 ACTN4 ACY1 ADCY8 ADGB ADGRB2 ADNP ADPRS AKAP1 AKAP4 AKAP8 AKAP8L AKAP9 ALDH16A1 ALDH6A1 ALDOB ALPK2
AMPD3 ANAPC11 ANAPC2 ANAPC4 ANKMY2 ANKRD40 ANLN APBB2 API5 APOOL ARFGAP1 ARFGAP2 ARFGEF1 ARFIP1 ARGLU1 ARHGAP28 ARHGEF10 ARHGEF40 ARID1A ARMC10 ARMCX3 ASXL2 ATF7IP ATG2B ATP5F1B
ATP5IF1 ATP5ME ATP6V1E1 ATRX BAD BAG4 BAG6 BARHL2 BARX2 BBS7 BCAP31 BCL9L BCLAF1 BCORL1 BICRA BICRAL BLOC1S6 BLZF1 BMS1 BOC BPGM BPNT1 BPTF BRCA2 BRD1
BRD4 BRF2 BRINP1 BSDC1 BTNL8 BUB3 BYSL CACTIN CALD1 CALHM3 CALU CANT1 CANX CAPN14 CARD19 CARD8 CASP1 CBLL1 CBX5 CCAR1 CCAR2 CCDC12 CCDC136 CCDC137 CCDC174
CCDC181 CCDC40 CCDC47 CCDC57 CCDC59 CCDC86 CCN2 CCNL1 CCNT1 CD2 CD74 CDC25C CDC27 CDC42EP4 CDC45 CDC50A CDCA2 CDHR3 CDK5RAP2 CDKL5 CDKN2A CDX2 CEBPE CELF1 CELF2
CELF3 CENPQ CEP63 CFAP410 CFAP97 CGRRF1 CHAMP1 CHCHD2 CHCHD3 CHD1L CHST12 CHTOP CIC CITED2 CLCC1 CLOCK CLPP CLPX CLYBL CMTM2 CNN3 COA3 COASY COG5 COG7
COL11A1 COPE COPS3 COX17 COX20 COX5B COX6B1 CPLANE2 CPOX CPSF6 CPVL CRBN CREB1 CREBBP CRTC2 CRYBG2 CRYL1 CS CSE1L CSGALNACT1 CSTF1 CSTF2 CTBP1 CTDP1 CTSB
CUL4B CWC22 CWC25 CWC27 CYB5R3 CYP51A1 DAND5 DCAF11 DCAF5 DCXR DDIT3 DDX1 DDX17 DDX18 DDX24 DDX41 DDX42 DDX5 DDX50 DDX56 DEPDC4 DHX9 DMXL1 DNAI1 DNAJB6
DNAJC9 DNMT3A DNTTIP2 DPF2 DRAM2 DTNBP1 DUT EBNA1BP2 ECHS1 EFNB1 EFNB2 EIF4H ELMOD1 ELOF1 ELOVL5 EMD EML3 EP300 EPG5 EPHA6 EPS8 ERAP2 ERCC5 ESF1 ESS2
ETFA ETFB ETHE1 ETV4 EWSR1 EXOC4 EXOSC9 EYA3 EZHIP FABP2 FADD FAHD1 FAM135B FAM3C FAM50A FAM9B FASTKD4 FBXL12 FBXL19 FBXL4 FBXO32 FBXO34 FBXO38 FBXO44 FBXW11
FCER2 FDX1 FGF5 FGFR4 FHL2 FIP1L1 FKBP4 FKBP5 FLNA FLOT2 FLYWCH1 FMNL3 FMR1NB FNDC1 FOSL2 FOXO3 FOXP1 FOXP3 FRMD5 FRMD6 FRS3 FTH1 FTSJ3 FUBP1 FUS
FXYD5 GABPA GABPB2 GADL1 GALNT2 GARIN2 GARIN5A GATAD2A GBP5 GCC1 GDNF GFM2 GFOD2 GINM1 GLG1 GLYR1 GMEB1 GNAS GNL2 GNL3 GOLGA1 GOLGA2 GOLGA4 GOLGA8B GOLGB1
GOLIM4 GOLM1 GOLM2 GOPC GORASP1 GORASP2 GPATCH1 GPATCH4 GPKOW GPR132 GPX7 GRPEL1 GRPEL2 GRSF1 GSDMC GTF2I GTF3C6 GTPBP4 GTPBP8 H2AC4 H3-4 H3C7 HADH HADHA HAS3
HBP1 HDAC1 HDAC2 HDAC6 HDAC9 HDGF HDGFL2 HDHD3 HDHD5 HEATR1 HELQ HEXIM1 HIBADH HIBCH HINT2 HIVEP3 HMGN3 HNRNPA0 HNRNPC HNRNPDL HNRNPK HNRNPM HNRNPR HNRNPU HNRNPUL1
HS6ST2 HSDL2 HSF4 HSP90B1 HSPA6 HSPA9 HSPB8 HSPD1 IARS2 IBTK ICA1L ICE2 IDH3A IDH3B IDH3G IFI16 IFRD2 IFT20 IL17RC ILF2 IMMT INTS12 INTS4 INTS6 INTS8
IP6K1 IRF2 IRF2BP1 IRF2BPL ITGAE IWS1 JAKMIP2 JPH4 JSRP1 JUN JUND KARS1 KASH5 KAT6A KAZN KCNQ2 KCTD18 KCTD20 KDF1 KDM6B KGD4 KHDRBS1 KHSRP KIAA0586 KIAA1671
KIF1C KIF20A KIF4A KIF4B KIFAP3 KLHDC3 KNL1 KNOP1 KRI1 KRR1 KRT13 KRT8 KTN1 LAD1 LBR LCORL LDLR LFNG LHFPL6 LIFR LIMA1 LMNB1 LMX1A LPCAT1 LPCAT2
LRPAP1 LRPPRC LRRC14 LRRC23 LRRC41 LRRC59 LRRC71 LTV1 LUC7L3 LUZP1 LYST MALSU1 MAMDC4 MAML1 MAN1A2 MAP4 MAP7D3 MAPK11 MASP2 MAVS MAX MCM3 MCM4 MCM6 MCM7
MCMBP MCOLN2 MCPH1 MCRS1 MDH2 MEF2C MEF2D MEIS1 MEOX1 MEPCE METTL14 METTL16 METTL17 MGMT MICOS10 MIER1 MIPEP MKI67 MKKS MKX MLF2 MMP1 MOK MORC3 MORC4
MORF4L1 MPHOSPH10 MRE11 MRPL30 MRPL41 MRPL45 MRPS22 MRPS30 MRPS9 MRTFB MSH6 MSL1 MSRA MTA1 MTA2 MTDH MTFR1L MTIF2 MUS81 MYBL2 NAALAD2 NACC1 NANS NAP1L1 NASP
NAXE NCBP2 NCOR1 NCSTN NDE1 NDUFAF2 NDUFB6 NDUFV3 NELFA NELFCD NES NIFK NIPSNAP2 NKRF NKTR NLRP10 NME7 NME8 NOC2L NOL10 NOL7 NOL8 NOLC1 NOM1 NONO
NOP16 NOP2 NOP56 NOP58 NPAT NPM1 NPY NR3C1 NR5A2 NSDHL NSFL1C NSMAF NSMCE4A NTAQ1 NUCB2 NUDT22 NUMA1 NUP153 NUP188 NUP35 NUP50 NUP54 NUTF2 OBSCN OCIAD2
ODAD3 ODF2L OGDH OSCP1 OXA1L P4HA1 P4HA2 P4HB PAFAH1B3 PAK1IP1 PALB2 PAPOLA PARN PBX1 PCDHB11 PCK2 PCM1 PCMTD1 PCNA PCNT PDCD11 PDE8A PDHX PDIA3 PDLIM7
PDS5A PDS5B PDXDC1 PDZD2 PELP1 PES1 PFKFB3 PGC PGM1 PGM2 PHACTR3 PHB2 PHF20 PHF20L1 PHF3 PILRB PITRM1 PKNOX1 PLD5 PLK4 PLPP4 PM20D1 PMEPA1 PNPLA1 POGLUT2
POGZ POLDIP3 POLM POLN POLR1F POLR1G POLR2A POLR2F POLR2I POLR3B POLR3C POLR3E POMP PPHLN1 PPIG PPIL2 PPIL4 PPM1G PPM1K PPP1R13B PPP1R8 PPP2R5D PPP4R2 PPP4R3A PPP4R3B
PQBP1 PRCC PROSER3 PROX1 PRPF19 PRPF4 PRPF40A PSIP1 PSMA5 PSMB2 PSMD4 PSMD6 PSMD7 PTBP1 PTCD3 PTPDC1 PTPMT1 PTPN1 PTPRE PTPRH PUF60 PUM1 PWWP2B PYURF QKI
QRICH1 RAB29 RACGAP1 RAD17 RAD21 RAD23B RAD51 RAD9A RAI1 RALGPS2 RALY RAMAC RANBP3 RARB RARG RARS1 RASEF RASGRF1 RBBP6 RBBP7 RBFOX2 RBM10 RBM12 RBM15B RBM25
RBM26 RBM27 RBM33 RBM38 RBM48 RBM5 RBM6 RBM8A RCAN2 RCC1 REC8 RECQL RESF1 REXO1 RFC2 RFC4 RFC5 RFK RFX7 RFXANK RGMA RGN RGS3 RIMKLA RNASE12
RNASE3 RNF169 RNF2 RNF208 RPL12 RPL22L1 RPS6KA2 RPS6KA5 RPS6KA6 RPS6KB1 RPUSD3 RRBP1 RRM2B RRP1B RSBN1L RSL1D1 RSL24D1 RTN4 SAAL1 SAFB SAMD15 SARNP SART1 SBNO1 SCAF11
SCAF4 SCAF8 SCAMP2 SCG2 SCML1 SCO1 SCRN2 SDF4 SEC14L5 SECISBP2L SEPTIN12 SEPTIN9 SERHL2 SERTAD2 SERTAD4 SETD1A SETD1B SETD5 SETDB1 SETMAR SF3A1 SF3A3 SF3B2 SF3B6 SFPQ
SFXN1 SFXN3 SGTA SH3RF2 SHISA2 SHMT2 SIK3 SIM2 SIN3A SIRAL1 SKA1 SKAP2 SLC10A3 SLC1A5 SLC25A13 SLC25A31 SLC30A6 SLC35F4 SLC38A10 SLC60A2 SLC67A2 SLC6A14 SLITRK3 SLTM SLX9
SMAD3 SMARCB1 SMARCC1 SMARCC2 SMARCE1 SMC5 SMCR8 SMTN SMU1 SNRNP27 SNRPA SNRPA1 SNRPC SNW1 SOAT1 SON SORBS2 SOX9 SP2 SP3 SP8 SPACA9 SPAG7 SPATA31F1 SPATA32
SRPX2 SRRM1 SRRM2 SRRT SRSF11 SRSF6 SRSF7 SSBP1 STAC3 STC2 STIM1 SUB1 SUCLA2 SUGP1 SUGP2 SUN2 SUPT20H SUPT5H SURF2 SYAP1 SYCP2L SYMPK SYNE2 SYNJ2 TAB1
TACC3 TACO1 TADA2B TAF1 TAF11 TAF15 TAF5 TARBP1 TARDBP TBC1D22B TBL1XR1 TBL3 TBP TCEANC TCF20 TCF7L1 TCIRG1 TCOF1 TDRD3 TECR TEFM TELO2 TERB2 TESK2 TET2
TFAM TGOLN2 THAP4 THOC1 THRAP3 TICRR TIMM9 TIMMDC1 TIPARP TJAP1 TKT TM2D1 TMA16 TMEM144 TMEM165 TMEM87A TMEM94 TMEM98 TMF1 TMOD2 TMPO TNFAIP1 TNFAIP8 TNKS TNRC18
TOMM20 TOMM22 TOMM40 TOMM70 TOR1AIP1 TOX2 TP53 TPD52 TPGS2 TPR TRAP1 TRIM28 TRIM3 TRIM32 TRIM42 TRIM52 TRIM8 TRMT44 TSHZ1 TSPAN18 TSPAN33 TSTD1 TTC19 TTC27 TTF1
TTI2 TUFM TXNRD1 TYW2 U2AF1 U2AF2 UBA1 UBA3 UBE4A UBR2 UBTF UBXN7 UCKL1 UHRF2 UQCRQ URB1 USF1 USF3 USO1 USP22 USP24 USP33 USP35 USP36 USP47
UTP6 VAPA VAPB VCF2 VEZF1 VHL VIM VPS13A VPS26C VWA5B1 WAPL WBP11 WDHD1 WDR27 WDR37 WDR74 WDR81 WDR93 WIPF2 WRN WRNIP1 WTAP WWTR1 XPO5 XRCC1
XRCC5 XRCC6 YAF2 YIPF3 YLPM1 ZBTB11 ZBTB2 ZBTB5 ZC3H14 ZC3H18 ZC3H4 ZCCHC7 ZCCHC8 ZDBF2 ZDHHC18 ZFHX3 ZFPL1 ZFR2 ZFTRAF1 ZMAT2 ZMYM3 ZNF142 ZNF148 ZNF207 ZNF280A
ZNF3 ZNF317 ZNF326 ZNF347 ZNF470 ZNF507 ZNF544 ZNF574 ZNF584 ZNF609 ZNF638 ZNF655 ZNF687 ZNF695 ZNF76 ZNF766 ZNF789 ZNF800 ZNF821 ZNF830 ZNF837 ZNF862 ZSCAN1 ZSCAN20 ZSCAN21
